Organism: Homo sapiens
Source: Orphanet rare diseases and associated genes

Associated genes (1):
- MRPS22 (mitochondrial ribosomal protein S22): disease-causing germline mutation(s), PMID:17873122

Disease: Hypotonia with lactic acidemia and hyperammonemia
This syndrome is characterized by severe hypotonia, lactic acidemia and congenital hyperammonaemia.
Identifier: ORPHA:137908
Parent terms: is a Mitochondrial disorder due to a defect in mitochondrial protein synthesis
